Organism: Canis lupus familiaris
Source: Gene Ontology annotations
Aspect: biological process
Evidence codes: IEA electronic annotation

Genes annotated directly (3):
- GLRA2 (glycine receptor alpha 2): involved in, IEA
- ADCY7 (adenylate cyclase 7): involved in, IEA
- GLRA1 (glycine receptor alpha 1): involved in, IEA

GO term: cellular response to ethanol
Any process that results in a change in state or activity of a cell (in terms of movement, secretion, enzyme production, gene expression, etc.) as a result of an ethanol stimulus.
Identifier: GO:0071361
Parent terms: is a response to ethanol; is a cellular response to alcohol
